Organism: Rattus norvegicus
Source: Alliance of Genome Resources disease annotations
Evidence codes: IEA electronic annotation

Associated genes (2):
- Cftr (CF transmembrane conductance regulator): implicated via orthology, IEA based on CFTR (Hsa)
- Scnn1b (sodium channel epithelial 1 subunit beta): implicated via orthology, IEA based on SCNN1B (Hsa)

Disease: bronchiectasis 1
A bronchiectasis that has material basis in mutation in the gene encoding the beta subunit of the epithelial sodium channel on chromosome 16p12.
Identifier: DOID:0080526
Synonyms: BESC1; bronchiectasis with or without elevated sweat chloride 1
Parent terms: is a autosomal dominant disease; is a bronchiectasis
